Phenotype: retropharyngeal edema
Species: Mus musculus
Database: Mouse Genome Informatics, Mammalian Phenotype annotations of single-gene genotypes
Description: accumulation of watery or serous fluid in the retropharyngeal space
Identifier: MP:0013846
Synonyms: retropharyngeal oedema
Parent terms: is a edema

Genes whose perturbation gives this phenotype (2):
- Sh3pxd2a (SH3 and PX domains 2A): Sh3pxd2a<tm1b(EUCOMM)Wtsi>/Sh3pxd2a<tm1b(EUCOMM)Wtsi>
- Pth1r (parathyroid hormone 1 receptor): Pth1r<tm1a(EUCOMM)Hmgu>/Pth1r<tm1a(EUCOMM)Hmgu>
